# Encephalitis

Organism: Homo sapiens
Source: miEAA, HMDD precursor

microRNAs (2):
- hsa-mir-206
- hsa-mir-155
